Phenotype: resistance to chemicals: decreased (methylparaben)
Species: Saccharomyces cerevisiae S288C
Database: Saccharomyces Genome Database phenotype annotations
Parent terms: is a resistance to chemicals: decreased

Genes whose perturbation gives this phenotype (24):
- CEM1 (fatty acid synthase CEM1): null, competitive growth, increased sensitivity observed by fitness profiling of the pooled systematic deletion collection; lo PMID:33468481
- VPS52 (Vps52p): null, competitive growth, increased sensitivity observed by fitness profiling of the pooled systematic deletion collection; lo PMID:33468481
- FEN2 (Fen2p): null, competitive growth, increased sensitivity observed by fitness profiling of the pooled systematic deletion collection; lo PMID:33468481
- ZAP1 (Zap1p): null, competitive growth, increased sensitivity observed by fitness profiling of the pooled systematic deletion collection; lo PMID:33468481
- TOM70 (protein channel TOM70): null, competitive growth, increased sensitivity observed by fitness profiling of the pooled systematic deletion collection; lo PMID:33468481
- GRR1 (SCF ubiquitin ligase complex subunit GRR1): null, competitive growth, increased sensitivity observed by fitness profiling of the pooled systematic deletion collection; lo PMID:33468481
- RCY1 (Rcy1p): null, competitive growth, increased sensitivity observed by fitness profiling of the pooled systematic deletion collection; lo PMID:33468481
- VPS51 (Vps51p): null, competitive growth, increased sensitivity observed by fitness profiling of the pooled systematic deletion collection; lo PMID:33468481
- DIA4 (putative serine--tRNA ligase DIA4): null, competitive growth, increased sensitivity observed by fitness profiling of the pooled systematic deletion collection; lo PMID:33468481
- YPT6 (Rab family GTPase YPT6): null, competitive growth, increased sensitivity observed by fitness profiling of the pooled systematic deletion collection; lo PMID:33468481
- RGP1 (Rgp1p): null, competitive growth, increased sensitivity observed by fitness profiling of the pooled systematic deletion collection; lo PMID:33468481
- RIC1 (Ric1p): null, competitive growth, increased sensitivity observed by fitness profiling of the pooled systematic deletion collection; lo PMID:33468481
- BUG1 (Bug1p): null, competitive growth, increased sensitivity observed by fitness profiling of the pooled systematic deletion collection; lo PMID:33468481
- VPS61 (Dubious open reading frame; unlikely to encode a functional protein, based on available experimental and comparative sequence data; not conserved in closely related Saccharomyces species; 4% of ORF overlaps the verified gene RGP1; deletion causes a vacuolar protein sorting defect): null, competitive growth, increased sensitivity observed by fitness profiling of the pooled systematic deletion collection; lo PMID:33468481
- VPS54 (Vps54p): null, competitive growth, increased sensitivity observed by fitness profiling of the pooled systematic deletion collection; lo PMID:33468481
- PHO4 (phosphate-sensing transcription factor PHO4): null, competitive growth, increased sensitivity observed by fitness profiling of the pooled systematic deletion collection; lo PMID:33468481
- DAL81 (Dal81p): null, competitive growth, increased sensitivity observed by fitness profiling of the pooled systematic deletion collection; lo PMID:33468481
- TAT1 (amino acid transporter TAT1): null, competitive growth, increased sensitivity observed by fitness profiling of the pooled systematic deletion collection; lo PMID:33468481
- YML094C-A: null, competitive growth, increased sensitivity observed by fitness profiling of the pooled systematic deletion collection; lo PMID:33468481
- VPS1 (dynamin-like GTPase VPS1): null, competitive growth, increased sensitivity observed by fitness profiling of the pooled systematic deletion collection; lo PMID:33468481
- VPS63 (Vps63p): null, competitive growth, increased sensitivity observed by fitness profiling of the pooled systematic deletion collection; lo PMID:33468481
- YMR099C (glucose-6-phosphate 1-epimerase): null, competitive growth, increased sensitivity observed by fitness profiling of the pooled systematic deletion collection; lo PMID:33468481
- ARP7 (Arp7p): null, competitive growth, increased sensitivity observed by fitness profiling of the pooled systematic deletion collection; lo PMID:33468481
- ISA2 (Isa2p): null, competitive growth, increased sensitivity observed by fitness profiling of the pooled systematic deletion collection; lo PMID:33468481
